# protein localization to plasma membrane

Organism: Arabidopsis thaliana
Source: Gene Ontology annotations
Aspect: biological process
Evidence codes: IBA biological aspect of ancestor; IDA direct assay; IGI genetic interaction; IMP mutant phenotype

A process in which a protein is transported to, or maintained in, a specific location in the plasma membrane.

Genes annotated directly (15):
- Cand7 (Lung seven transmembrane receptor family protein): acts upstream of or within, IMP PMID:33878345
- VAMP721 (vesicle-associated membrane protein 721): acts upstream of or within, IGI with SAR1 PMID:22022536 | involved in, IBA
- AT4G02650 (ENTH/ANTH/VHS superfamily protein): acts upstream of or within, IGI with AT1G03050 PMID:30272028
- AT1G03050 (ENTH/ANTH/VHS superfamily protein): acts upstream of or within, IGI with AT4G02650 PMID:30272028
- MLO9 (Seven transmembrane MLO family protein): acts upstream of or within, IGI with MLO9 PMID:32055051
- LLG3 (LORELEI-LIKE-GPI ANCHORED PROTEIN 3): acts upstream of or within, IGI with LLG2 PMID:31541739 | involved in, IBA
- AT1G09157 (transmembrane protein, putative (DUF679)): involved in, IMP PMID:36322734
- SNX1 (sorting nexin 1): acts upstream of or within, IDA PMID:16936718
- SYP121 (syntaxin of plants 121): acts upstream of or within, IMP PMID:21914010
- AT5G11710 (ENTH/VHS family protein): acts upstream of or within, IMP PMID:32094305
- SAR1: acts upstream of or within, IGI with VAMP721 PMID:22022536 | involved in, IBA
- DAU2 (transmembrane protein, putative (DUF679)): involved in, IMP PMID:36322734
- AT2G01070 (Lung seven transmembrane receptor family protein): acts upstream of or within, IMP PMID:33878345
- AT5G06970 (plant/protein (DUF810)): acts upstream of or within, IMP PMID:23896897
- MLO5 (Seven transmembrane MLO family protein): acts upstream of or within, IGI with MLO9 PMID:32055051

Genes annotated directly: involved in, IBA (6):
AT5G21050, AT5G64090, LLG2, VAMP723, VAMP725, VAMP726

Further genes annotated to more specific terms (9):
- VPS35A (vacuolar protein sorting-associated 35A-like protein)
- VPS35B (VPS35 homolog B)
- VPS35C (VPS35 homolog C)
- SYP42 (syntaxin of plants 42)
- SYP43 (syntaxin of plants 43)
- AT3G60860 (SEC7-like guanine nucleotide exchange family protein)
- NSF (AAA-type ATPase family protein)
- SYP41 (syntaxin of plants 41)
- AT1G15130 (Endosomal targeting BRO1-like domain-containing protein)

Identifier: GO:0072659
Parent terms: is a protein localization to membrane; is a protein localization to cell periphery
Child terms with annotated genes: Golgi to plasma membrane protein transport (5); maintenance of protein location in plasma membrane (1); endosome to plasma membrane protein transport (4)
